Disease: retinitis pigmentosa 86
Species: Rattus norvegicus
Database: Alliance of Genome Resources disease annotations
Description: A retinitis pigmentosa characterized by night blindness followed by progressive narrowing of visual fields and decline in visual acuity that has material basis in mutation in the KIAA1549 gene on chromosome 7q34.
Identifier: DOID:0112143
Synonyms: RP86
Parent terms: is a autosomal genetic disease; is a retinitis pigmentosa
Evidence codes: IEA electronic annotation

Associated genes (1):
- Kiaa1549 (KIAA1549 homolog): implicated via orthology, IEA based on KIAA1549 (Hsa)
